Organism: Homo sapiens
Source: KEA3, Cheng.PPI library
Content: binding partners compiled by Cheng and colleagues

Interacting proteins (7):
- AGTR1 (angiotensin II receptor type 1)
- BDKRB2 (bradykinin receptor B2)
- CCR4 (C-C motif chemokine receptor 4)
- CCR5 (C-C motif chemokine receptor 5)
- CXCR4 (C-X-C motif chemokine receptor 4)
- GIT1 (GIT ArfGAP 1)
- OPRM1 (opioid receptor mu 1)

Kinase: GRK3 (G protein-coupled receptor kinase 3)
